Relations of Homo sapiens CASC2 in MSigDB transcription factor motif sets, through Pathway Commons

CASC2 has its expression controlled by CDX2; CEBPG; FOXF2; FOXO4; MAZ; POU3F2; SOX5; SOX9; SRY; TCF3; ZBTB18.